Transcription factor: ZNF182 (zinc finger protein 182)
Species: Homo sapiens
Database: ChEA3 tissue library, colon
Content: genes co-expressed with the factor in samples of this tissue

Co-expressed genes (300):
POT1 ZMAT2 RBMX2 NAP1L1P1 KYAT1 COPS2 RMP64 DHX40 ZBTB14 ZNF202 CEP19 ABCB7 ZNF143 CCDC154 TTLL11 ZNF653 NAP1L1 RNGTT ZFP1 MTMR1 PHTF2 SAMTOR SKAP1 SRPK2 ZNF833P
DLX3 ZNF746 SLC7A6 ZNF227 GKAP1 PPP3CB ALKBH8 ZBTB34 F8 LUC7L3 RABEP1 DDX24 AC125232.1 CASTOR1 FAM76B RFXAP CCDC117 PARN SPTB PIP4K2B FYN CBFB SNX2 RALBP1 CEP20
OPRL1 AP1S2 LSM14A PTPRA INTS9 CUL4B DYNC1I1 EFCAB7 TRMT61B DNAJC6 TRIM23 SNHG28 QSOX2 KLHL11 NEMP1 SAXO4 LCA5 CTNS ZNF815P RNF214 ZBTB26 THOC1 KLHL2 NFXL1 TCFL5
NANOS3 TMEM267 HEXIM2 CLUL1 LRRC39 ZNF792 STIMATE CTNNAL1 SVBP ZNF318 YEATS2 SLC25A27 STIMATE-MUSTN1 YPEL1 PJVK TNPO3 CASC3 ZNF222 TENT4A PIP5K1A MTNAP1 SCN4A HSPA13 ZSCAN21 CHD4
CKAP2 RFC1 ZNF25 TXLNG CMTR1 UPF2 ADCY3 METTL4 HCN2 LTA4H ZCWPW1 TMCC2 HSF2 GLMN FAH MSH2 RP11-101E3.5 ZNF146 SLC7A6OS CCDC22 DHRS13 CCDC138 NAP1L4 STX16-NPEPL1 PCMTD2
CABYR USP48 HIP1 RNMT RPL35A EIF3E CCNY ZNF625-ZNF20 KCNQ4 MTPN WDCP MASTL OTUD5 ELP1 GRK6 WAC ATP6V1E2 ZNF354A PLCG1 DNM1L PYGL FAM217B YBX3 RASA3 POLB
GID4 LOXHD1 LAMP2 NT5M FAM178B PSIP1 AGO4 DCAF17 TCAP ZNF740 AATF AMZ2P1 DCUN1D2 SCNN1D CKAP5 ZKSCAN4 VBP1 RBBP7 CRAMP1 ZFP69 GPR19 NUP160 ATP5MF-PTCD1 RBAK-RBAKDN ZNF461
PAPOLA JAKMIP1 RINT1 PPP1R3F BTRC KIAA1143 MARCHF7 PHF8 TIGD3 TNNT3 ORMDL1 MTCP1 TNNI2 TBKBP1 PRKRIP1 PAM ROM1 RTF2 NAE1 SLC25A14 AC004985.12 RPS7 PHTF1 TYW1 CCDC102A
CANX WDHD1 PUS7 PPT1 RBM17 USP39 PRELID3A UPF3B RPA2 CDCA7L WASF1 RSL1D1 ZNF510 POLL CHD8 RPL6 DBF4 RBBP9 CCDC82 RP11-15K19.2 CCP110 RECQL PGBD1 WRAP73 XPO6
GMEB2 ELMO2 RPL26 CAMK1 ZNF277 MAP7D1 NECAB2 RCBTB1 PCDHA6 MOSPD1 PDCD7 FBXO47 TRIB2 RNF20 PPM1M GMPR CDC16 NCAPD3 BEND5 DRC1 WDR75 RPL23 ZFAND1 RP11-108F13.2 AASDH
BMAL1 TNRC6C RPS27A PRKD3 MAP3K4 IMPDH1 ZBED10P DNAJC25-GNG10 EIF3L INMT-MINDY4 EEF1A1 SAXO6 FGD1 EIF1AX RIMKLBP1 PJA1 CNOT8 AC083899.3 MAP3K3 CYP2A7 FMO9P ZNF890P LSM14B BLOC1S5 PTPN12
RAMAC TEX10 OSBPL3 PANX2 UBA2 EEPD1 NYAP1 HNRNPA1L2 CASTOR3P C17orf58 CDK5R1 NIN JADE3 PATZ1 RPL37 THYN1 LMBR1 BICD2 TEKTIP1 DHX34 MAML1 ETV5 EN1 ADO AGTPBP1
